GO0007411 axon guidance
Homo sapiens, miEAA, miRWalk GO mature

microRNAs (222):
hsa-miR-223-3p hsa-miR-106b-5p hsa-miR-31-3p hsa-miR-760 hsa-miR-1225-3p hsa-miR-361-5p hsa-miR-99a-5p hsa-miR-33a-5p hsa-miR-532-3p hsa-miR-26b-5p hsa-miR-326 hsa-miR-199b-5p hsa-miR-29b-3p hsa-miR-128-3p hsa-miR-23a-3p hsa-miR-320c hsa-miR-218-5p hsa-miR-744-5p hsa-miR-133a-3p hsa-miR-34a-5p hsa-miR-195-5p hsa-miR-661 hsa-miR-101-3p hsa-miR-100-5p hsa-miR-193b-3p
hsa-miR-181d-5p hsa-miR-3943 hsa-miR-93-3p hsa-miR-196a-5p hsa-miR-378a-3p hsa-miR-20a-5p hsa-miR-34b-3p hsa-miR-935 hsa-miR-192-5p hsa-miR-30b-5p hsa-miR-32-5p hsa-miR-378a-5p hsa-miR-206 hsa-miR-17-5p hsa-miR-146a-3p hsa-miR-22-3p hsa-miR-98-5p hsa-let-7g-5p hsa-miR-652-3p hsa-miR-24-3p hsa-miR-615-3p hsa-let-7f-5p hsa-miR-148a-3p hsa-miR-377-3p hsa-miR-10b-5p
hsa-miR-449b-5p hsa-miR-142-3p hsa-miR-124-3p hsa-miR-146a-5p hsa-let-7b-5p hsa-miR-18b-5p hsa-miR-590-3p hsa-miR-342-3p hsa-miR-608 hsa-miR-204-5p hsa-miR-501-5p hsa-miR-3176 hsa-miR-99b-5p hsa-miR-449a hsa-miR-1910-5p hsa-miR-196b-5p hsa-miR-340-5p hsa-miR-194-5p hsa-miR-769-3p hsa-miR-3157-5p hsa-miR-3615 hsa-miR-141-3p hsa-miR-766-3p hsa-miR-877-5p hsa-miR-1-3p
hsa-miR-1229-3p hsa-miR-372-3p hsa-miR-99a-3p hsa-miR-301a-3p hsa-miR-542-5p hsa-miR-99b-3p hsa-miR-34c-5p hsa-miR-29a-3p hsa-miR-217-5p hsa-miR-15a-5p hsa-miR-374b-5p hsa-mir-31 hsa-miR-346 hsa-miR-138-5p hsa-miR-663a hsa-miR-483-5p hsa-miR-155-5p hsa-miR-210-3p hsa-miR-133b hsa-miR-193a-3p hsa-miR-214-3p hsa-miR-23b-3p hsa-miR-1296-5p hsa-miR-182-5p hsa-miR-181b-5p
hsa-miR-28-5p hsa-miR-877-3p hsa-miR-484 hsa-miR-1226-3p hsa-miR-21-5p hsa-miR-622 hsa-miR-1295a hsa-miR-93-5p hsa-miR-375-3p hsa-miR-140-3p hsa-miR-548d-3p hsa-miR-181c-5p hsa-miR-222-3p hsa-miR-25-3p hsa-miR-92b-5p hsa-miR-7-5p hsa-miR-103a-3p hsa-miR-302b-3p hsa-miR-424-5p hsa-miR-16-5p hsa-miR-331-3p hsa-miR-421 hsa-miR-744-3p hsa-miR-29b-2-5p hsa-miR-337-3p
hsa-miR-500a-3p hsa-miR-10a-5p hsa-miR-455-3p hsa-miR-27b-3p hsa-miR-610 hsa-miR-489-3p hsa-miR-126-3p hsa-miR-425-5p hsa-miR-708-5p hsa-miR-301b-3p hsa-miR-769-5p hsa-miR-433-3p hsa-miR-15b-5p hsa-miR-532-5p hsa-let-7e-5p hsa-miR-34b-5p hsa-miR-505-5p hsa-miR-19a-3p hsa-miR-30c-5p hsa-miR-30e-5p hsa-miR-92a-3p hsa-miR-216a-5p hsa-miR-132-3p hsa-miR-106a-5p hsa-miR-589-3p
hsa-miR-644a hsa-miR-199a-5p hsa-miR-559 hsa-miR-18a-3p hsa-miR-200a-3p hsa-miR-19b-3p hsa-miR-18a-5p hsa-miR-203a-3p hsa-miR-423-3p hsa-miR-186-5p hsa-miR-503-5p hsa-miR-9-5p hsa-miR-27a-3p hsa-miR-148b-3p hsa-miR-130b-5p hsa-miR-9-3p hsa-miR-199a-3p hsa-miR-328-3p hsa-miR-320a-3p hsa-miR-125b-5p hsa-miR-149-5p hsa-miR-4326 hsa-miR-130a-3p hsa-miR-1301-3p hsa-miR-30a-5p
hsa-miR-221-3p hsa-miR-183-5p hsa-miR-205-5p hsa-miR-1180-3p hsa-miR-3928-3p hsa-miR-1227-3p hsa-miR-125a-5p hsa-miR-130b-3p hsa-miR-562 hsa-miR-106b-3p hsa-let-7c-5p hsa-miR-197-3p hsa-miR-215-5p hsa-miR-191-5p hsa-miR-584-5p hsa-miR-31-5p hsa-miR-96-5p hsa-miR-373-3p hsa-miR-29c-3p hsa-miR-26a-5p hsa-let-7a-5p hsa-miR-342-5p hsa-miR-143-3p hsa-miR-145-5p hsa-miR-181a-5p
hsa-miR-146b-5p hsa-miR-330-3p hsa-miR-320b hsa-miR-137-3p hsa-miR-324-5p hsa-miR-92b-3p hsa-miR-224-5p hsa-miR-1303 hsa-miR-423-5p hsa-miR-185-5p hsa-miR-330-5p hsa-miR-1914-3p hsa-miR-122-5p hsa-miR-200c-3p hsa-miR-324-3p hsa-miR-1307-3p hsa-miR-335-5p hsa-miR-200b-3p hsa-miR-497-5p hsa-miR-505-3p hsa-miR-216b-5p hsa-miR-296-3p
